Organism: Homo sapiens
Source: Harmonizome dataset DisGeNET Gene-Disease Associations
Set type: disease
Association: gene-disease associations curated from genetic association studies
Measurement: genetic association by data aggregation from genome-wide association and other genetic association studies

Genes (77):
- ANKRD1 (ankyrin repeat domain 1)
- PPARG (peroxisome proliferator activated receptor gamma)
- HACD1 (3-hydroxyacyl-CoA dehydratase 1)
- TPM1 (tropomyosin 1)
- RYR1 (ryanodine receptor 1)
- PRB1 (proline rich protein BstNI subfamily 1)
- STRN (striatin)
- SCN5A (sodium voltage-gated channel alpha subunit 5)
- PIK3CG (phosphatidylinositol-4,5-bisphosphate 3-kinase catalytic subunit gamma)
- LDB3 (LIM domain binding 3)
- TTN (titin)
- FASN (fatty acid synthase)
- HCN4 (hyperpolarization activated cyclic nucleotide gated potassium channel 4)
- SCN10A (sodium voltage-gated channel alpha subunit 10)
- RPE65 (retinoid isomerohydrolase RPE65)
- RPSA (ribosomal protein SA)
- FABP4 (fatty acid binding protein 4)
- PKP2 (plakophilin 2)
- REN (renin)
- EBI3 (Epstein-Barr virus induced 3)
- MYH7 (myosin heavy chain 7)
- PRKG1 (protein kinase cGMP-dependent 1)
- PPARA (peroxisome proliferator activated receptor alpha)
- MET (MET proto-oncogene, receptor tyrosine kinase)
- LMNA (lamin A/C)
- DSG2 (desmoglein 2)
- GAPDH (glyceraldehyde-3-phosphate dehydrogenase)
- MMRN1 (multimerin 1)
- GSK3B (glycogen synthase kinase 3 beta)
- UVRAG (UV radiation resistance associated)
- SLC8A1 (solute carrier family 8 member A1)
- TP63 (tumor protein p63)
- IFT43 (intraflagellar transport 43)
- ESRRB (estrogen related receptor beta)
- ACE (angiotensin I converting enzyme)
- CKAP4 (cytoskeleton associated protein 4)
- GJA5 (gap junction protein alpha 5)
- CDH2 (cadherin 2)
- KCNQ1 (potassium voltage-gated channel subfamily Q member 1)
- CTNNB1 (catenin beta 1)
- ISM2 (isthmin 2)
- IL18R1 (interleukin 18 receptor 1)
- MEF2C (myocyte enhancer factor 2C)
- GFAP (glial fibrillary acidic protein)
- CELF1 (CUGBP Elav-like family member 1)
- PLN (phospholamban)
- TGFB1 (transforming growth factor beta 1)
- DSP (desmoplakin)
- DES (desmin)
- OBSCN (obscurin, cytoskeletal calmodulin and titin-interacting RhoGEF)
- GJC1 (gap junction protein gamma 1)
- CEBPA (CCAAT enhancer binding protein alpha)
- TJP1 (tight junction protein 1)
- PRKAG2 (protein kinase AMP-activated non-catalytic subunit gamma 2)
- FLNC (filamin C)
- CTNNA3 (catenin alpha 3)
- TGFB3 (transforming growth factor beta 3)
- TMEM43 (transmembrane protein 43)
- KDM5A (lysine demethylase 5A)
- RYR2 (ryanodine receptor 2)
- ACTN2 (actinin alpha 2)
- GNPTAB (N-acetylglucosamine-1-phosphate transferase subunits alpha and beta)
- DSC2 (desmocollin 2)
- MYBPC3 (myosin binding protein C3)
- AKAP6 (A-kinase anchoring protein 6)
- ISL1 (ISL LIM homeobox 1)
- JUP (junction plakoglobin)
- PLEC (plectin)
- PIK3CD (phosphatidylinositol-4,5-bisphosphate 3-kinase catalytic subunit delta)
- PIK3CA (phosphatidylinositol-4,5-bisphosphate 3-kinase catalytic subunit alpha)
- GJA1 (gap junction protein alpha 1)
- CEP85L (centrosomal protein 85L)
- PERP (p53 apoptosis effector related to PMP22)
- PPP1R13L (protein phosphatase 1 regulatory subunit 13 like)
- PIK3CB (phosphatidylinositol-4,5-bisphosphate 3-kinase catalytic subunit beta)
- CELF2 (CUGBP Elav-like family member 2)
- ELAVL2 (ELAV like RNA binding protein 2)

Gene list: Arrhythmogenic Right Ventricular Dysplasia
Link: https://www.disgenet.org/browser/0/1/0/C1832931
